Compound: WORTMANNIN
Species: Homo sapiens
Database: Probes & Drugs

Targets (25):
- ABCB11 (ATP binding cassette subfamily B member 11): biochemical pActivity 4.87; cellular pActivity 4.87
- ABCC2 (ATP binding cassette subfamily C member 2): cellular pActivity 4.34
- ABCC4 (ATP binding cassette subfamily C member 4 (PEL blood group)): cellular pActivity 4.2
- ALDH1A1 (aldehyde dehydrogenase 1 family member A1): biochemical pActivity 4.42
- FFP: biochemical pActivity 4.45
- HSP90AA1 (heat shock protein 90 alpha family class A member 1): biochemical pActivity 6.44
- IMPA1 (inositol monophosphatase 1): biochemical pActivity 4.55
- MAPT (microtubule associated protein tau): biochemical pActivity 4.6
- MTOR (mechanistic target of rapamycin kinase): inhibitor; biochemical pActivity 5.04
- MYLK (myosin light chain kinase): biochemical pActivity 5.72
- NEK2 (NIMA related kinase 2): biochemical pActivity 4.83
- PF3D7_1443900: biochemical pActivity 6.67
- PI4KA (phosphatidylinositol 4-kinase alpha): inhibitor; biochemical pActivity 6.75
- PI4KB (phosphatidylinositol 4-kinase beta): inhibitor; biochemical pActivity 6.75
- PIK3C3 (phosphatidylinositol 3-kinase catalytic subunit type 3): biochemical pActivity 8.38
- PIK3CA (phosphatidylinositol-4,5-bisphosphate 3-kinase catalytic subunit alpha): inhibitor; biochemical pActivity 7.6; cellular pActivity 7.42
- PIK3CB (phosphatidylinositol-4,5-bisphosphate 3-kinase catalytic subunit beta): inhibitor; biochemical pActivity 8.12
- PIK3CD (phosphatidylinositol-4,5-bisphosphate 3-kinase catalytic subunit delta): inhibitor; biochemical pActivity 8.26
- PIK3CG (phosphatidylinositol-4,5-bisphosphate 3-kinase catalytic subunit gamma): inhibitor; covalent; biochemical pActivity 7.82
- PIK3R1 (phosphoinositide-3-kinase regulatory subunit 1): biochemical pActivity 7.96
- PLK1 (polo like kinase 1): covalent; biochemical pActivity 7.62
- PLK3 (polo like kinase 3): biochemical pActivity 7.32; cellular pActivity 6.98
- PRKDC (protein kinase, DNA-activated, catalytic subunit): inhibitor; biochemical pActivity 6.92; cellular pActivity 6.92
- RECQL (RecQ like helicase): biochemical pActivity 4.45
- THRB (thyroid hormone receptor beta): biochemical pActivity 4.4
